Leri-Weill dyschondrosteosis
Rattus norvegicus, Alliance of Genome Resources disease annotations

An osteochondrodysplasia characterized by abnormal shortening of the forearms and lower legs, abnormal misalignment of the wrist (Madelung deformity of the wrist), and associated short stature and has material basis in heterozygous defects in the pseudoautosomal genes SHOX or SHOXY or by deletion of the SHOX downstream regulatory domain.

Identifier: DOID:0060847
Synonyms: Leri-Weil syndrome; LWD; Léri-Weill dyschondrosteosis
Parent terms: is a osteochondrodysplasia; is a Growth Disorders
Evidence codes: IEA electronic annotation

Associated genes (2):
- Shox1 (SHOX homeobox 1): implicated via orthology, IEA based on SHOX (Hsa)
- Shox2 (SHOX homeobox 2): implicated via orthology, IEA based on Shox2 (Mmu)
